Organism: Homo sapiens
Source: miEAA, miRPathDB GO Biological process mature

microRNAs (11):
- hsa-miR-133b
- hsa-miR-140-5p
- hsa-miR-19a-3p
- hsa-miR-19b-3p
- hsa-miR-29a-3p
- hsa-miR-29b-3p
- hsa-miR-29c-3p
- hsa-miR-363-5p
- hsa-miR-6745
- hsa-miR-9-5p
- hsa-miR-92a-3p

microRNA set: negative regulation of I-kappaB kinase/NF-kappaB signaling
